Organism: Homo sapiens
Source: TransmiR v3, literature

Activated microRNAs (1):
- hsa-mir-520d: HepG2, ChIP; PMID 35664070

Transcription factor: KLF6 (KLF transcription factor 6)
